Organism: Homo sapiens
Source: GeneSigDB
Tissue: Colon
Study organism: Human
Platform: Custom cDNA Array
Source paper: PMID 16397240, Table1b1

Genes (19):
- BAK1 (BCL2 antagonist/killer 1)
- BLK (BLK proto-oncogene, Src family tyrosine kinase)
- BUB3 (BUB3 mitotic checkpoint protein)
- CASP3 (caspase 3)
- DCN (decorin)
- E2F5 (E2F transcription factor 5)
- ENG (endoglin)
- ETV4 (ETS variant transcription factor 4)
- MYC (MYC proto-oncogene, bHLH transcription factor)
- NPM1 (nucleophosmin 1)
- NUCB1 (nucleobindin 1)
- RELA (RELA proto-oncogene, NF-kB subunit)
- SERPINE1 (serpin family E member 1)
- SP1 (Sp1 transcription factor)
- SRC (SRC proto-oncogene, non-receptor tyrosine kinase)
- STAT5A (signal transducer and activator of transcription 5A)
- TIMP2 (TIMP metallopeptidase inhibitor 2)
- TIMP3 (TIMP metallopeptidase inhibitor 3)
- TP53 (tumor protein p53)

Signature: Colon_Grade06_19genes
Table 1b. Expression and P values for additional genes from ingenuity pathway analysis networks in Fig. 1
